# multiple congenital anomalies-hypotonia-seizures syndrome 1

Organism: Saccharomyces cerevisiae S288C
Source: Alliance of Genome Resources disease annotations
Evidence codes: IEA electronic annotation

A multiple congenital anomalies-hypotonia-seizures syndrome that is characterized by neonatal hypotonia, lack of psychomotor development, seizures, dysmorphic features, and variable congenital anomalies involving the cardiac, urinary, and gastrointestinal systems and has material basis in homozygous mutation in the PIGN gene on chromosome 18q21.

Associated genes (1):
- MCD4 (mannose-ethanolamine phosphotransferase MCD4): implicated via orthology, IEA based on PIGN (Hsa)

Identifier: DOID:0080138
Synonyms: glycosylphosphatidylinositol biosynthesis defect 3; GPIBD3; MCAHS1
Parent terms: is a autosomal recessive disease; is a multiple congenital anomalies-hypotonia-seizures syndrome
